Regulon: BEH3 binding targets
Species: Arabidopsis thaliana
Database: Plant Cistrome DAP-seq (O'Malley et al. 2016)
Family: BZR
Product: BES1/BZR1 homolog 3
GEO sample: GSM1925156
Assay: DAP-seq on PCR-amplified, unmethylated leaf genomic DNA
Peaks: 328
Target rule: peak summit from 1,000 bp upstream to 200 bp downstream of the gene start

Genes with a peak near their start (160):
AT1G62220, DFB, AT4G16140, RABA2b, PUB29, AtS40-3, AT5G42957, AT3G45450, AT5G19810, MYB56, AT5G05965, AT5G07730, PRA1.A2, AT5G07315, AT1G75050, AT5G66080, MIR396b, TOPP7, RABA5E, TPPI, CAT7, SIR, ARF16, AT2G01023, AT1G14010,
AT4G00030, AT1G65920, MYB85, AT3G44716, NAC102, BEH2, AT1G64140, AT3G08636, ABIL1, AT5G42960, AT2G45685, AT5G16120, AT1G64142, AT3G08640, AT3G59500, AT3G15357, AT1G70650, AT3G11770, MGP, AT1G59860, APC3, AT1G66553, MIPS1, AT3G16350, AT5G15265,
AT3G10595, AT3G41979, BRG3, UVI4-LIKE, AT1G19310, AT3G24929, LCD1, AT5G57785, ITPK1, TOZ, PEI1, AT5G02740, AT1G12250, AT2G16245, SDH2-3, AT2G18540, AT5G12090, AT5G65300, AT2G01010, AT4G16146, NUDX19, MIR777, AT2G16230, AT5G33399, AT1G64150,
EDM2, ORTHL, FEZ, AT1G44820, MIR858a, CLS, AT1G14330, ASL1, AT1G12130, AT5G51340, FHL, STE14A, AT3G54460, RbcX1, AT3G43291, AT3G59490, AT3G19500, AT3G60690, CYP84A4, AT5G02730, AT3G48660, AT4G21010, AT5G16800, AT4G22180, BTI3,
AT5G05480, AT5G22580, AT3G07250, ATOEP16-2, AT2G38905, AT1G68110, AT2G43140, FEI1, AT1G09290, AT1G29785, AT5G10340, AT2G42920, AT5G07810, AT1G09665, AT1G47970, RVE8, AT2G16240, SWI1, AT5G16140, FEI2, AT3G48230, AT1G05835, AT5G66090, AT1G48953, GBF1,
TOPP3, AT1G12630, AT1G21975, AT2G16005, AT5G05985, AHL18, PGLCT, AT3G52210, DES-1-LIKE, AT3G13510, MIR164c, AT4G21020, scpl16, AT4G01671, AT2G44660, AT1G48960, LBD31, RPT1A, AT2G29510, SD3, AT1G31410, AT3G02480, AT4G16155, CKX5, AT5G52430,
AT1G12120, RPL23AA, AT1G29790, HCF106, RNEE/G, AT1G14020, AT3G60340, MYB12, UGT73B4, MTP11
